# insulin-like growth factor receptor activity

Organism: Caenorhabditis elegans
Source: Gene Ontology annotations
Aspect: molecular function
Evidence codes: IDA direct assay

Combining with insulin-like growth factor receptor ligand and transmitting the signal across the plasma membrane to initiate a change in cell activity.

Genes annotated directly (1):
- daf-2 (Insulin-like receptor subunit beta;Protein kinase domain-containing protein;receptor protein-tyrosine kinase): enables, IDA PMID:39428852

Identifier: GO:0005010
Synonyms: IGF receptor activity; IGF-activated receptor activity; insulin-like growth factor-activated receptor activity
Parent terms: is a transmembrane receptor protein tyrosine kinase activity
